# positive regulation of heart induction by negative regulation of canonical Wnt signaling pathway (GO:0090082)

Organism: Mus musculus
Source: miEAA, GO Annotations indirect mature

microRNAs (18):
mmu-miR-344d-3p mmu-miR-344e-3p mmu-miR-26a-5p mmu-miR-882 mmu-miR-140-5p mmu-miR-146a-5p mmu-miR-3473a mmu-miR-1192 mmu-miR-410-3p mmu-miR-369-3p mmu-miR-154-5p mmu-miR-374b-5p mmu-miR-142a-5p mmu-miR-741-3p mmu-miR-185-5p mmu-miR-495-3p mmu-miR-340-5p mmu-miR-541-5p
